Organism: Mus musculus
Source: Gene Ontology annotations
Aspect: biological process
Evidence codes: IBA biological aspect of ancestor; IDA direct assay; IEA electronic annotation; IGI genetic interaction; IMP mutant phenotype; ISO sequence orthology; NAS non-traceable author statement

Genes annotated directly (21):
- Clcn3 (chloride channel, voltage-sensitive 3): acts upstream of or within, IMP PMID:21378974
- Clstn3 (calsyntenin 3): acts upstream of or within, IMP (occurs in CA1 pyramidal cell layer) PMID:24094106
- Ezh2 (enhancer of zeste 2 polycomb repressive complex 2 subunit): involved in, ISO; IEA
- Gabbr1 (gamma-aminobutyric acid type B receptor subunit 1): involved in, NAS PMID:15147298
- Gabbr2 (gamma-aminobutyric acid type B receptor subunit 2): involved in, NAS PMID:15147298
- Gabra1 (gamma-aminobutyric acid type A receptor subunit alpha 1): involved in, NAS PMID:30602789; IBA; ISO; IEA
- Gabra4 (gamma-aminobutyric acid type A receptor subunit alpha 4): involved in, NAS PMID:35355020; IBA
- Gabra6 (gamma-aminobutyric acid type A receptor subunit alpha 6): involved in, IBA; ISO
- Gabrb2 (gamma-aminobutyric acid type A receptor subunit beta 2): involved in, NAS PMID:35355020; IBA; ISO
- Gabrb3 (GABRB3, gamma-aminobutyric acid type A receptor subunit beta 3): involved in, NAS PMID:30602789; IBA; ISO; IEA
- Gabrd (gamma-aminobutyric acid (GABA) A receptor, subunit delta): involved in, NAS PMID:35355020; IBA
- Gabrg2 (gamma-aminobutyric acid type A receptor, subunit gamma 2): involved in, NAS PMID:30602789; IBA; ISO
- Gphn (gephyrin): acts upstream of or within, ISO
- Hapln4 (hyaluronan and proteoglycan link protein 4): involved in, IMP PMID:30125937
- Nlgn2 (neuroligin 2): acts upstream of or within, IDA (occurs in neuron; occurs in hippocampus) PMID:29107521; IGI with Slitrk3 (occurs in neuron; occurs in hippocampus) PMID:29107521; IMP (occurs in neuron; occurs in hippocampus) PMID:29107521; IMP (occurs in CA1 pyramidal cell layer) PMID:29107521
- Rac1 (Rac family small GTPase 1): acts upstream of or within, IGI with Rac3 PMID:23258346
- Rac3 (Rac family small GTPase 3): acts upstream of or within, IGI with Rac1 PMID:23258346
- Slitrk3 (SLIT and NTRK-like family, member 3): acts upstream of or within, IDA (occurs in neuron; occurs in hippocampus) PMID:29107521; IGI with Nlgn2 (occurs in neuron; occurs in hippocampus) PMID:29107521; IMP (occurs in neuron; occurs in hippocampus) PMID:29107521
- Tpbg (trophoblast glycoprotein): acts upstream of or within, IMP (occurs in olfactory granule cell) PMID:27488640
- Vps54 (VPS54 GARP complex subunit): involved in, IMP PMID:20643756
- Zdhhc12 (zinc finger, DHHC domain containing 12): acts upstream of or within, ISO

Genes annotated directly: involved in, IBA (11):
Gabrr1, Gabre, Gabrb1, Gabra2, Gabra3, Gabrr2, Gabra5, Gabrq, Gabrg1, Gabrg3, Gabrp

Shown not to apply (2):
- Cacna1a (calcium channel, voltage-dependent, P/Q type, alpha 1A subunit): acts upstream of or within, IMP PMID:10322048
- Cacnb4 (calcium channel, voltage-dependent, beta 4 subunit): acts upstream of or within, IMP PMID:10322048

Complexes and other annotated entities (3):
- GABA-A receptor, alpha1-beta3-gamma2: involved in, NAS PMID:30602789
- GABA-A receptor, alpha4-beta2-delta: involved in, NAS PMID:35355020
- GABA-B receptor complex: involved in, NAS PMID:15147298

Further genes annotated to more specific terms (5):
- Best1 (bestrophin 1)
- Pnoc (prepronociceptin)
- Nf1 (neurofibromin 1)
- Crh (corticotropin releasing hormone)
- Pak1 (p21 (RAC1) activated kinase 1)

GO term: synaptic transmission, GABAergic
The vesicular release of gamma-aminobutyric acid (GABA). from a presynapse, across a chemical synapse, the subsequent activation of GABA receptors at the postsynapse of a target cell (neuron, muscle, or secretory cell) and the effects of this activation on the postsynaptic membrane potential and ionic composition of the postsynaptic cytosol. This process encompasses both spontaneous and evoked release of neurotransmitter and all parts of synaptic vesicle exocytosis. Evoked transmission starts with the arrival of an action potential at the presynapse.
Identifier: GO:0051932
Synonyms: GABAergic synaptic transmission; synaptic transmission, GABA mediated; synaptic transmission, gamma-aminobutyric acid mediated; synaptic transmission, gamma-aminobutyric acid-ergic
Parent terms: is a chemical synaptic transmission
Child terms with annotated genes: gamma-aminobutyric acid secretion, neurotransmission (5)
